Organism: Mus musculus
Source: Gene Ontology annotations
Aspect: biological process
Evidence codes: IBA biological aspect of ancestor; IEA electronic annotation; IGI genetic interaction; IMP mutant phenotype; ISO sequence orthology; ISS sequence or structural similarity

Genes annotated directly (14):
- Acvr2b (activin receptor IIB): involved in, IMP PMID:19903896
- Acvrl1 (activin A receptor, type II-like 1): involved in, IMP PMID:19903896
- Bmpr2 (bone morphogenetic protein receptor type 2): involved in, IMP PMID:19903896
- Ccbe1 (collagen and calcium binding EGF domains 1): acts upstream of or within, IMP (results in formation of L5 vertebra) PMID:21778431 | involved in, ISS; IBA; IEA; ISO
- Clec14a (C-type lectin domain family 14, member a): acts upstream of or within, IMP PMID:27991863
- Flt4 (FMS-like tyrosine kinase 4): involved in, IMP PMID:20697430; IEA; ISO
- Foxc2 (forkhead box C2): involved in, IEA; ISO; ISS PMID:9169153
- Nfatc1 (nuclear factor of activated T cells, cytoplasmic, calcineurin dependent 1): acts upstream of or within, IGI with Vegfa PMID:19233265; IGI with Ppp3cb PMID:19233265
- Pdpn (podoplanin): acts upstream of or within, IMP (results in formation of lymphatic vessel) PMID:12853470
- Ppp3cb (protein phosphatase 3, catalytic subunit, beta isoform): acts upstream of or within, IGI with Nfatc1 PMID:19233846; IGI with Vegfa PMID:19233846
- Prox1 (prospero homeobox 1): involved in, IEA; ISO
- Ptpn14 (protein tyrosine phosphatase, non-receptor type 14): involved in, IMP PMID:20826270; IBA; IEA; ISO
- Sox18 (SRY (sex determining region Y)-box 18): acts upstream of or within, IMP PMID:18931657 | involved in, IBA; IEA; ISO
- Vegfa (vascular endothelial growth factor A): acts upstream of or within, IGI with Nfatc1 PMID:19233265; IGI with Ppp3cb PMID:19233265

Further genes annotated to more specific terms (2):
- Tie1 (tyrosine kinase with immunoglobulin-like and EGF-like domains 1)
- Pkd1 (polycystin 1, transient receptor potential channel interacting)

GO term: lymphangiogenesis
Lymph vessel formation when new vessels emerge from the proliferation of pre-existing vessels.
Identifier: GO:0001946
Synonyms: lymph vessel formation
Parent terms: is a anatomical structure morphogenesis; is a anatomical structure formation involved in morphogenesis; part of lymph vessel morphogenesis
Child terms with annotated genes: branching involved in lymph vessel morphogenesis (3)
